primary cutaneous T-cell non-Hodgkin lymphoma
Homo sapiens, DISEASES (Jensen lab), knowledge channel; confidence from 1 to 5

A peripheral T-cell lymphoma that has material basis in a mutation of T cells.

Identifier: DOID:0060061
Synonyms: cutaneous T-cell lymphoma; cutaneous T-cell lymphomas; granulomatous slack skin
Parent terms: is a peripheral T-cell lymphoma
Child terms with annotated genes: mycosis fungoides (5)

Genes annotated directly (5):
- KRT5 (keratin 5): confidence 3, AmyCo
- ACTG1 (actin gamma 1): confidence 2, AmyCo
- KRT14 (keratin 14): confidence 3, AmyCo
- KRT1 (keratin 1): confidence 3, AmyCo
- ACTB (actin beta): confidence 2, AmyCo
